Organism: Gallus gallus
Source: Gene Ontology annotations
Aspect: biological process
Evidence codes: IBA biological aspect of ancestor; IEA electronic annotation

Genes annotated directly (3):
- RTP2 (receptor transporter protein 2): involved in, IBA
- GRIN3B (glutamate ionotropic receptor NMDA type subunit 3B): involved in, IEA
- COX18 (COX18, cytochrome c oxidase assembly factor): involved in, IEA

Further genes annotated to more specific terms (23):
PM5, OXA1L, EMC1, EMC2, BCS1L, EMC7, MMGT1, WDR83OS, WNK1, GET4, C20H20ORF24, MTX3, EMC3, TMCO1, TOMM70, SEC61A1, EMC8, MTCH1, MAL, NCLN, MAIP1, WRB, SAMM50

GO term: protein insertion into membrane
The process that results in the incorporation of a protein into a biological membrane. Incorporation in this context means having some part or covalently attached group that is inserted into the the hydrophobic region of one or both bilayers.
Identifier: GO:0051205
Synonyms: integral membrane protein localization; integral membrane protein positioning; membrane protein localization; membrane protein positioning; protein-membrane insertion
Parent terms: is a establishment of protein localization to membrane; part of intracellular protein localization; part of membrane organization
Child terms with annotated genes: protein insertion into ER membrane (15); protein insertion into mitochondrial membrane (8); protein insertion into plasma membrane (1)
